# superficial cell layer of prostatic urethra

Organism: Mus musculus
Source: Alliance of Genome Resources curated wild-type expression
Aspect: anatomical structure

Genes expressed here (6):
- Cd24a (CD24a antigen): (TS28, RNA in situ)
- Sprr1a (small proline-rich protein 1A): (TS28, RNA in situ)
- Wnt4 (WNT family member 4): (TS28, RNA in situ)
- Cdh1 (cadherin 1): (TS28, RNA in situ)
- Kdm1a (lysine (K)-specific demethylase 1A): (TS28, RNA in situ)
- Wnt2 (WNT family member 2): (TS28, RNA in situ)

Identifier: EMAPA:32268
Parent terms: part of epithelium of prostatic urethra
